Organism: Mus musculus
Source: miEAA, miRWalk GO mature

microRNAs (17):
- mmu-miR-758-3p
- mmu-miR-136-5p
- mmu-miR-449a-5p
- mmu-miR-15a-5p
- mmu-let-7b-5p
- mmu-miR-181a-5p
- mmu-miR-122-5p
- mmu-miR-124-3p
- mmu-miR-30e-5p
- mmu-miR-134-5p
- mmu-miR-324-3p
- mmu-miR-16-5p
- mmu-miR-195a-5p
- mmu-miR-26a-5p
- mmu-miR-149-5p
- mmu-miR-425-5p
- mmu-miR-31-5p

microRNA set: GO0010243 response to organic nitrogen
